Organism: Homo sapiens
Source: DIANA-TarBase v9

Targets supported by HITS-CLIP (14):
- MLXIPL (MLX interacting protein like)
- TOB2 (transducer of ERBB2, 2)
- FAR1 (fatty acyl-CoA reductase 1)
- BPTF (bromodomain PHD finger transcription factor)
- SUSD6 (sushi domain containing 6)
- ZNF780B (zinc finger protein 780B)
- VMP1 (vacuole membrane protein 1)
- MYO9A (myosin IXA)
- FOXRED1 (FAD dependent oxidoreductase domain containing 1)
- ANKHD1 (ankyrin repeat and KH domain containing 1)
- ANKHD1-EIF4EBP3 (ANKHD1-EIF4EBP3 readthrough)
- EXOC4 (exocyst complex component 4)
- CENPC (centromere protein C)
- YTHDF1 (YTH N6-methyladenosine RNA binding protein F1)

microRNA: hsa-miR-3074-3p
